GOBP_TETRAPYRROLE_METABOLIC_PROCESS
Mus musculus, MSigDB 2026.2.Mm, GO biological process

tetrapyrrole metabolic process

Exact source: GO:0033013

Members (59):
Cyb5r4, Fam210b, Abcc2, Mtr, Alas2, Slc11a2, Srrd, Fxn, Mtrr, Cyp1a2, Urod, Abcg2, Mmab, Hmox1, Cpox, Ugt1a1, Eif2ak1, Amn, Slc48a1, Sptb, Atp5if1, Slc6a9, Mmachc, Blvrb, Hemgn,
Abcb10, Abcd4, Hnf1a, Ppox, Mmadhc, Blvra, Alas1, Cubn, Tmem14c, Mmaa, Slco1b2, Uros, Cyp1a1, Clybl, Hebp1, Pgrmc1, Bdh2, Hpx, Abcb7, Cyp2a5, Cox15, Ireb2, Snx3, Rsad1, Cox10,
Slco1a6, Flvcr1, Ank1, Fech, Alad, Spta1, Abcb6, Hmox2, Hmbs
